Set: alpha-ketoacid dehydrogenase complex
Species: Homo sapiens
Database: Harmonizome dataset GO Cellular Component Annotations 2025
Link: http://amigo.geneontology.org/amigo/term/GO:0045240
Set type: cellular component
Association: gene-cellular component associations from curated gene annotations
Measurement: association by literature curation

Genes (18):
KGD4 BCKDK PDHA2 DLAT PDHB OGDH KAT2A OGDHL ABHD11 DBT DHTKD1 LDHD DLST PDK2 PDHA1 PDHX BCKDHB BCKDHA
